# chr8 23142555 23142662

Organism: Mus musculus
Source: miEAA, miRBase Cluster precursor

microRNAs (2):
- mmu-mir-486a
- mmu-mir-486b
